Organism: Homo sapiens
Source: Harmonizome dataset PFOCR Pathway Figure Associations 2024
Set type: pathway
Association: protein-pathway associations extracted from figures in published literature
Measurement: association by literature curation

Genes (11):
ACE2 ATG9A CGAS IRF3 MAVS NLRP3 PINK1 TBK1 TLR9 TMPRSS2 TRAF3

Gene list: PMC11354507__F1
SARS-CoV-2 entry, mitochondrial damage sensing and innate immune dysregulation (Pathway Figure Optical Character Recognition, )
Study: PMC11354507
Link: https://pfocr.wikipathways.org/figures/PMC11354507__F1.html
